Set: midbrain dopaminergic neuron differentiation
Species: Homo sapiens
Database: Harmonizome dataset GO Biological Process Annotations 2023
Link: http://amigo.geneontology.org/amigo/term/GO_1904948
Set type: biological process
Association: gene-biological process associations from curated gene annotations
Measurement: association by literature curation

Genes (11):
CTNNB1 FZD1 LMX1A LRP6 NR4A2 RYK WNT1 WNT2 WNT3A WNT5A WNT9B
